# monocarboxylate:sodium symporter activity

Organism: Rattus norvegicus
Source: Gene Ontology annotations
Aspect: molecular function
Evidence codes: IEA electronic annotation; ISO sequence orthology

Enables the transfer of a solute or solutes from one side of a membrane to the other according to the reaction: monocarboxylate(out) + Na+(out) = monocarboxylate(in) + Na+(in).

Genes annotated directly (1):
- Slc5a8 (solute carrier family 5 member 8): enables, IEA; ISO

Further genes annotated to more specific terms (2):
- Slc5a6 (solute carrier family 5 member 6)
- Slc6a8 (solute carrier family 6 member 8)

Identifier: GO:0140161
Parent terms: is a organic acid:sodium symporter activity; is a monocarboxylic acid transmembrane transporter activity
Child terms with annotated genes: creatine:sodium symporter activity (1); pantothenate:sodium symporter activity (1)
